# phd

Organism: Homo sapiens
Source: Harmonizome dataset GeneRIF Biological Term Annotations
Set type: biological term
Association: gene-biological term associations from literature-supported statements describing functions of genes
Measurement: association by literature curation

Genes (51):
EPAS1, ZMYND11, RAI1, UHRF1, KDM5B, PHF8, ASH2L, EGLN1, KMT2A, HIF1A, MLLT10, GTF2H4, EGLN2, ING5, TP53, FANCD2, KMT2B, CHD4, KAT7, BCL2, KAT6B, CREBBP, DPF3, BCL9, BPTF,
BRPF1, PYGO2, GTF2E1, KDM5A, KAT6A, KMT2E, EGLN3, P4HTM, RAG2, KMT2C, ADM, MAGEA11, SIN3B, AKT1, KMT2D, PYGO1, BCL9L, FANCL, BRD1, NSD1, ING1, H3C14, KDM5C, AIRE, PHF11,
EP300
